Disease: glycogen storage disease XI
Species: Xenopus tropicalis
Database: Alliance of Genome Resources disease annotations
Description: A glycogen storage disease that has material basis in homozygous mutation in the LDHA gene, which encodes lactate dehydrogenase, on chromosome 11p15.
Identifier: DOID:0061286
Synonyms: glycogenosis type XI; GLYCOGEN STORAGE DISEASE DUE TO LACTATE DEHYDROGENASE M-SUBUNIT DEFICIENCY; GSD11; GSD XI; lactate dehydrogenase A deficiency; lactate dehydrogenase deficiency type A
Parent terms: is a autosomal recessive disease; is a glycogen storage disease
Evidence codes: IEA electronic annotation

Associated genes (1):
- ldha (lactate dehydrogenase A): implicated via orthology, IEA based on LDHA (Hsa)
